STK3 (serine/threonine kinase 3)
Homo sapiens, KEA3, PIPs library

Content: binding partners predicted by PIPs

Interacting proteins (12):
BRCA1, MRE11, NRAS, BNC1, MAP2K1, MAPK3, MCM3, MAP2K2, H4C1, STK4, YWHAB, CDC7
